Organism: Mus musculus
Source: miEAA, GO Annotations indirect mature

microRNAs (24):
- mmu-miR-466d-3p
- mmu-miR-297b-3p
- mmu-miR-301b-3p
- mmu-miR-17-5p
- mmu-miR-760-3p
- mmu-miR-344e-3p
- mmu-miR-410-3p
- mmu-miR-19b-3p
- mmu-miR-30e-5p
- mmu-miR-376c-3p
- mmu-miR-340-5p
- mmu-miR-335-3p
- mmu-miR-26a-5p
- mmu-miR-124-3p
- mmu-miR-466a-3p
- mmu-miR-149-5p
- mmu-miR-467g
- mmu-miR-3060-3p
- mmu-miR-324-3p
- mmu-miR-129-5p
- mmu-miR-362-5p
- mmu-miR-344d-3p
- mmu-miR-466e-3p
- mmu-miR-541-5p

microRNA set: peptide catabolic process (GO:0043171)
